microRNA set: RP11-73E17.2
Species: Homo sapiens
Database: miEAA, NPInter mature

microRNAs (10):
hsa-miR-106a-3p, hsa-miR-184, hsa-miR-185-3p, hsa-miR-18a-3p, hsa-miR-18b-5p, hsa-miR-331-3p, hsa-miR-4644, hsa-miR-4735-5p, hsa-miR-493-5p, hsa-miR-532-3p
